Organism: Rattus norvegicus
Source: Rat Genome Database disease ontology annotations
Evidence codes: ISO sequence orthology

Genes annotated directly (1):
- Tpm1 (tropomyosin 1): ISO from ClinVar PMID:28359939

Disease: Pulmonary Atresia with Intact Ventricular Septum
Identifier: DOID:9003604
Parent terms: is a congenital heart disease; is a Pulmonary Atresia
